# Fanconi anemia complementation group J

Organism: Xenopus laevis
Source: Alliance of Genome Resources disease annotations
Evidence codes: IEA electronic annotation

A Fanconi anemia that has material basis in homozygous or compound heterozygous mutation in the BRIP1 gene on chromosome 17q22.

Associated genes (1):
- brip1.L (BRCA1 interacting DNA helicase 1 L homeolog): implicated via orthology, IEA based on BRIP1 (Hsa)

Identifier: DOID:0111097
Synonyms: FANCJ
Parent terms: is a monogenic disease; is a Fanconi anemia
